# sensitive to mechlorethamine

Organism: Schizosaccharomyces pombe
Source: PomBase single-locus phenotype annotations

A phenotype observed in the vegetative growth phase of the life cycle in which cells show increased sensitivity to mechlorethamine. Cells stop growing (and may die) at a concentration of mechlorethamine that allows wild type cells to grow.

Genes whose perturbation gives this phenotype (1):
- pso2 (DNA 5' exonuclease): pso2delta (deletion, cell growth assay) PMID:24192486

Identifier: FYPO:0006347
Synonyms: hypersensitive to mechlorethamine; sensitive to 2-chloro-N-(2-chloroethyl)-N-methylethanamine; sensitive to bis(2-chloroethyl)methylamine; sensitive to HN2; sensitive to mechlorethamine during vegetative growth
Parent terms: is a increased sensitivity to chemical during vegetative growth
